s100
Homo sapiens, Harmonizome dataset GeneRIF Biological Term Annotations

Set type: biological term
Association: gene-biological term associations from literature-supported statements describing functions of genes
Measurement: association by literature curation

Genes (51):
S100A4, S100A7A, S100A12, CD40, ORAI1, ENO2, NEWENTRY, STIM1, PIK3CA, MLANA, UCHL1, AKT1, EWSR1, S100A1, CDKN2A, AHNAK, BCOR, MYH9, S100P, S100A13, S100A16, CSRP1, CACYBP, AGER, S100A9,
S100A10, TNFSF11, SOX10, MKI67, TCHHL1, PTGS2, SPP1, VEGFA, FLI1, S100B, HIF1A, KIT, TP53, S100A6, S100A2, S100A8, S100A11, CD1A, INHA, CDKN1A, MUC5AC, WNT5A, PHF1, CD68, GFAP,
NES
